# abnormal visual evoked potential

Organism: Mus musculus
Source: Mouse Genome Informatics, Mammalian Phenotype annotations of single-gene genotypes

anomaly in the electroencephalographic pattern recorded from the occipital area generated in response to retinal stimulation such as flashing lights or inverting a contrasting image; may be used to evaluate optic nerve damage or visual perception

Genes whose perturbation gives this phenotype (13):
- Optn (optineurin): Optn<em1Hyua>/Optn<em1Hyua> PMID:33723228
- Opa1 (OPA1, mitochondrial dynamin like GTPase): Opa1<Q285X>/Opa1<+> PMID:21803037; Opa1<tm1.1Geno>/Opa1<+> PMID:23250881
- Aipl1 (aryl hydrocarbon receptor-interacting protein-like 1): Aipl1<tvrm119>/Aipl1<tvrm119> PMID:28859131; Aipl1<tvrm127>/Aipl1<tvrm127> PMID:28859131
- Adnp (activity-dependent neuroprotective protein): Adnp<em1Goz>/Adnp<+> PMID:34865853
- Foxg1 (forkhead box G1): Foxg1<tm1(cre)Skm>/Foxg1<+> PMID:27001178
- Enkd1 (enkurin domain containing 1): Enkd1<em1Jzho>/Enkd1<em1Jzho> PMID:35301795
- Olfm2 (olfactomedin 2): Olfm2<tm1.1Sit>/Olfm2<tm1.1Sit> PMID:25218043
- Cntnap1 (contactin associated protein-like 1): Cntnap1<shm>/Cntnap1<shm> PMID:19816196
- Csf1 (colony stimulating factor 1 (macrophage)): Csf1<op>/Csf1<op> PMID:8045348; Csf1<op>/Csf1<op> PMID:8787741
- Cdkl5 (cyclin dependent kinase like 5): Cdkl5<tm1.2Cogr>/Cdkl5<+> PMID:24838000; Cdkl5<tm1.2Cogr>/Cdkl5<tm1.2Cogr> PMID:24838000; Cdkl5<tm1.2Cogr>/Y PMID:24838000
- Hapln2 (hyaluronan and proteoglycan link protein 2): Hapln2<tm1Ooh>/Hapln2<tm1Ooh> PMID:20181608
- Tenm2 (teneurin transmembrane protein 2): Tenm2<tm1Cal>/Tenm2<tm1Cal> PMID:23884953
- Cldn11 (claudin 11): Cldn11<tm1Ral>/Cldn11<tm1Ral> PMID:10612400

Further genes annotated to more specific terms (6):
Cacna1f, Crx, Nyx, rd21, rd26, Tulp1

Identifier: MP:0010748
Synonyms: abnormal vision evoked potentials; abnormal visual evoked response; abnormal visually evoked potential
Parent terms: is a abnormal eye electrophysiology
Child terms with annotated genes: absent visual evoked potential (7)
